Organism: Homo sapiens
Source: Harmonizome dataset TISSUES Curated Tissue Protein Expression Evidence Scores
Set type: tissue
Association: protein-tissue associations by integrating evidence from manual literature curation
Measurement: association by literature curation

Genes (87):
ZDHHC4, MTIF3, TNFRSF11A, GOLT1B, PDPK1, TNFSF13B, GPR18, CLEC7A, TBX6, FAM162A, NXT2, TMEM60, SLIRP, PDCL3, SEPTIN10, CCL22, TAOK3, GSTK1, FUNDC2, GINS2, TMUB1, DERL2, OLFML3, DUSP22, ENY2,
MRPS15, PLAC8, SIGLEC10, TIRAP, MYNN, CCNA1, SMIM8, MSANTD4, SIGLEC7, MS4A4A, S1PR4, GAB3, FBXO8, CCL18, C1RL, NRBF2, LRRC25, ADAM19, CAMK2N2, SPINK8, RAB3GAP2, MBTPS1, LAMTOR3, LILRB2, CMC2,
DSTYK, RSL24D1, ESF1, NEK9, MYD88, JAML, B2M, KGD4, ICOSLG, DEDD, LARP7, MREG, NSL1, RB1CC1, METTL5, UBTD2, MS4A6A, OSTC, PLA2G7, STK16, LTF, AASDHPPT, VPS29, SDHAF3, ICMT,
ACAD9, NSD3, MS4A7, AP1S2, EIF3M, HMCES, ITPR1, ERLIN1, CRLF2, TADA2A, SNORD118, PHB2

Gene list: dendritic cell
A special type of cell that is a key regulator of the immune system, acting as a professional antigen-presenting cell, APC, capable of activating naive T cells and stimulating the growth and differentiation of B cells. Dendritic cells are found, for example, in the lymph nodes and spleen. As an APC, a dendritic cell can retain antigen for long periods on its surface, present the antigen to a T or B cell and so influence their behavior. (BRENDA Tissue and Enzyme Source Ontology, BTO_0002042)
